Organism: Mus musculus
Source: Enrichr library MGI Mammalian Phenotype 2017
Set type: genes associated with a phenotype

Genes (22):
- Amph (amphiphysin)
- Arx (aristaless related homeobox)
- Atp7a (ATPase, copper transporting, alpha polypeptide)
- Bloc1s6 (biogenesis of lysosomal organelles complex-1, subunit 6, pallidin)
- Cacna2d2 (calcium channel, voltage-dependent, alpha 2/delta subunit 2)
- Cacnb4 (calcium channel, voltage-dependent, beta 4 subunit)
- Chn1 (chimerin 1)
- Clcn7 (chloride channel, voltage-sensitive 7)
- Ctsd (cathepsin D)
- Dgke (diacylglycerol kinase, epsilon)
- Dnm1 (dynamin 1)
- Hdac4 (histone deacetylase 4)
- Htr2c (5-hydroxytryptamine (serotonin) receptor 2C)
- Kcna2 (potassium voltage-gated channel, shaker-related subfamily, member 2)
- Lgi1 (leucine-rich repeat LGI family, member 1)
- Mcoln3 (mucolipin 3)
- Psap (prosaposin)
- Mbp (myelin basic protein)
- Qki (quaking, KH domain containing RNA binding)
- Scn1a (sodium channel, voltage-gated, type I, alpha)
- Slc6a5 (solute carrier family 6 (neurotransmitter transporter, glycine), member 5)
- Zfp24 (zinc finger protein 24)

Gene list: MP:0002826 tonic seizures
